# PGR (progesterone receptor) (part 5 of 14)

Organism: Homo sapiens
Source: GTRD 20.06
Method: at least one ChIP-seq meta-cluster of the factor in the promoter, -1000 to +100 bp from the transcription start site

Bound genes, continued:
ENSG00000227313, ENSG00000227330, ENSG00000227358, ENSG00000227376, ENSG00000227379, ENSG00000227383, ENSG00000227397, ENSG00000227398, ENSG00000227406, ENSG00000227413, ENSG00000227417, ENSG00000227436, ENSG00000227438, ENSG00000227482, ENSG00000227486, ENSG00000227487, ENSG00000227491, ENSG00000227492, ENSG00000227493, ENSG00000227495, ENSG00000227497, ENSG00000227508, ENSG00000227513, ENSG00000227514, ENSG00000227538,
ENSG00000227540, ENSG00000227543, ENSG00000227573, ENSG00000227585, ENSG00000227586, ENSG00000227589, ENSG00000227604, ENSG00000227615, ENSG00000227616, ENSG00000227623, ENSG00000227634, ENSG00000227638, ENSG00000227644, ENSG00000227660, ENSG00000227671, ENSG00000227685, ENSG00000227702, ENSG00000227706, ENSG00000227709, ENSG00000227710, ENSG00000227711, ENSG00000227713, ENSG00000227718, ENSG00000227725, ENSG00000227742,
ENSG00000227747, ENSG00000227755, ENSG00000227758, ENSG00000227765, ENSG00000227766, ENSG00000227775, ENSG00000227779, ENSG00000227790, ENSG00000227799, ENSG00000227803, ENSG00000227813, ENSG00000227817, ENSG00000227835, ENSG00000227836, ENSG00000227838, ENSG00000227842, ENSG00000227857, ENSG00000227862, ENSG00000227864, ENSG00000227873, ENSG00000227882, ENSG00000227887, ENSG00000227893, ENSG00000227905, ENSG00000227907,
ENSG00000227910, ENSG00000227911, ENSG00000227934, ENSG00000227946, ENSG00000227952, ENSG00000227953, ENSG00000227959, ENSG00000227994, ENSG00000228004, ENSG00000228007, ENSG00000228015, ENSG00000228034, ENSG00000228037, ENSG00000228043, ENSG00000228044, ENSG00000228050, ENSG00000228054, ENSG00000228055, ENSG00000228065, ENSG00000228067, ENSG00000228076, ENSG00000228098, ENSG00000228121, ENSG00000228122, ENSG00000228125,
ENSG00000228135, ENSG00000228141, ENSG00000228143, ENSG00000228144, ENSG00000228146, ENSG00000228154, ENSG00000228173, ENSG00000228174, ENSG00000228175, ENSG00000228181, ENSG00000228184, ENSG00000228196, ENSG00000228201, ENSG00000228218, ENSG00000228234, ENSG00000228236, ENSG00000228238, ENSG00000228242, ENSG00000228247, ENSG00000228252, ENSG00000228259, ENSG00000228261, ENSG00000228262, ENSG00000228265, ENSG00000228274,
ENSG00000228275, ENSG00000228283, ENSG00000228285, ENSG00000228288, ENSG00000228289, ENSG00000228293, ENSG00000228305, ENSG00000228322, ENSG00000228323, ENSG00000228327, ENSG00000228340, ENSG00000228348, ENSG00000228350, ENSG00000228366, ENSG00000228393, ENSG00000228398, ENSG00000228404, ENSG00000228407, ENSG00000228420, ENSG00000228430, ENSG00000228432, ENSG00000228437, ENSG00000228438, ENSG00000228450, ENSG00000228459,
ENSG00000228481, ENSG00000228485, ENSG00000228499, ENSG00000228506, ENSG00000228507, ENSG00000228510, ENSG00000228512, ENSG00000228519, ENSG00000228525, ENSG00000228532, ENSG00000228548, ENSG00000228551, ENSG00000228572, ENSG00000228585, ENSG00000228589, ENSG00000228590, ENSG00000228612, ENSG00000228613, ENSG00000228616, ENSG00000228624, ENSG00000228643, ENSG00000228663, ENSG00000228665, ENSG00000228667, ENSG00000228683,
ENSG00000228685, ENSG00000228687, ENSG00000228700, ENSG00000228703, ENSG00000228704, ENSG00000228709, ENSG00000228711, ENSG00000228737, ENSG00000228750, ENSG00000228755, ENSG00000228757, ENSG00000228776, ENSG00000228782, ENSG00000228791, ENSG00000228799, ENSG00000228801, ENSG00000228804, ENSG00000228807, ENSG00000228814, ENSG00000228816, ENSG00000228829, ENSG00000228835, ENSG00000228839, ENSG00000228847, ENSG00000228848,
ENSG00000228903, ENSG00000228917, ENSG00000228918, ENSG00000228928, ENSG00000228948, ENSG00000228953, ENSG00000228956, ENSG00000228957, ENSG00000228958, ENSG00000228960, ENSG00000228966, ENSG00000228974, ENSG00000228976, ENSG00000228979, ENSG00000228998, ENSG00000228999, ENSG00000229007, ENSG00000229016, ENSG00000229023, ENSG00000229032, ENSG00000229046, ENSG00000229048, ENSG00000229068, ENSG00000229081, ENSG00000229086,
ENSG00000229106, ENSG00000229107, ENSG00000229115, ENSG00000229122, ENSG00000229131, ENSG00000229161, ENSG00000229162, ENSG00000229167, ENSG00000229182, ENSG00000229186, ENSG00000229204, ENSG00000229207, ENSG00000229211, ENSG00000229220, ENSG00000229221, ENSG00000229237, ENSG00000229241, ENSG00000229259, ENSG00000229273, ENSG00000229282, ENSG00000229288, ENSG00000229291, ENSG00000229299, ENSG00000229325, ENSG00000229334,
ENSG00000229338, ENSG00000229345, ENSG00000229358, ENSG00000229360, ENSG00000229365, ENSG00000229367, ENSG00000229386, ENSG00000229388, ENSG00000229389, ENSG00000229399, ENSG00000229401, ENSG00000229407, ENSG00000229409, ENSG00000229413, ENSG00000229421, ENSG00000229435, ENSG00000229436, ENSG00000229447, ENSG00000229473, ENSG00000229485, ENSG00000229492, ENSG00000229497, ENSG00000229498, ENSG00000229508, ENSG00000229509,
ENSG00000229511, ENSG00000229530, ENSG00000229539, ENSG00000229546, ENSG00000229550, ENSG00000229559, ENSG00000229582, ENSG00000229585, ENSG00000229590, ENSG00000229593, ENSG00000229596, ENSG00000229598, ENSG00000229609, ENSG00000229625, ENSG00000229647, ENSG00000229658, ENSG00000229664, ENSG00000229666, ENSG00000229668, ENSG00000229670, ENSG00000229672, ENSG00000229694, ENSG00000229703, ENSG00000229704, ENSG00000229715,
ENSG00000229723, ENSG00000229738, ENSG00000229744, ENSG00000229747, ENSG00000229749, ENSG00000229751, ENSG00000229758, ENSG00000229759, ENSG00000229766, ENSG00000229782, ENSG00000229785, ENSG00000229792, ENSG00000229836, ENSG00000229840, ENSG00000229862, ENSG00000229886, ENSG00000229922, ENSG00000229926, ENSG00000229931, ENSG00000229932, ENSG00000229947, ENSG00000229948, ENSG00000229970, ENSG00000229976, ENSG00000229988,
ENSG00000229989, ENSG00000229999, ENSG00000230005, ENSG00000230021, ENSG00000230022, ENSG00000230024, ENSG00000230026, ENSG00000230035, ENSG00000230039, ENSG00000230043, ENSG00000230046, ENSG00000230053, ENSG00000230061, ENSG00000230067, ENSG00000230068, ENSG00000230079, ENSG00000230080, ENSG00000230084, ENSG00000230091, ENSG00000230092, ENSG00000230097, ENSG00000230098, ENSG00000230104, ENSG00000230112, ENSG00000230118,
ENSG00000230121, ENSG00000230124, ENSG00000230132, ENSG00000230138, ENSG00000230140, ENSG00000230142, ENSG00000230146, ENSG00000230154, ENSG00000230157, ENSG00000230160, ENSG00000230165, ENSG00000230183, ENSG00000230185, ENSG00000230191, ENSG00000230192, ENSG00000230198, ENSG00000230201, ENSG00000230204, ENSG00000230212, ENSG00000230216, ENSG00000230227, ENSG00000230243, ENSG00000230244, ENSG00000230258, ENSG00000230273,
ENSG00000230284, ENSG00000230290, ENSG00000230295, ENSG00000230300, ENSG00000230309, ENSG00000230310, ENSG00000230313, ENSG00000230323, ENSG00000230330, ENSG00000230337, ENSG00000230339, ENSG00000230385, ENSG00000230398, ENSG00000230400, ENSG00000230415, ENSG00000230428, ENSG00000230434, ENSG00000230438, ENSG00000230444, ENSG00000230450, ENSG00000230457, ENSG00000230465, ENSG00000230477, ENSG00000230500, ENSG00000230501,
ENSG00000230521, ENSG00000230530, ENSG00000230535, ENSG00000230555, ENSG00000230562, ENSG00000230564, ENSG00000230570, ENSG00000230571, ENSG00000230593, ENSG00000230607, ENSG00000230614, ENSG00000230617, ENSG00000230618, ENSG00000230630, ENSG00000230634, ENSG00000230637, ENSG00000230641, ENSG00000230647, ENSG00000230658, ENSG00000230682, ENSG00000230690, ENSG00000230695, ENSG00000230710, ENSG00000230715, ENSG00000230729,
ENSG00000230731, ENSG00000230739, ENSG00000230769, ENSG00000230789, ENSG00000230796, ENSG00000230807, ENSG00000230813, ENSG00000230823, ENSG00000230832, ENSG00000230833, ENSG00000230834, ENSG00000230840, ENSG00000230849, ENSG00000230865, ENSG00000230866, ENSG00000230869, ENSG00000230882, ENSG00000230910, ENSG00000230913, ENSG00000230914, ENSG00000230918, ENSG00000230929, ENSG00000230952, ENSG00000230953, ENSG00000230955,
ENSG00000230964, ENSG00000230965, ENSG00000230982, ENSG00000230992, ENSG00000230993, ENSG00000230994, ENSG00000231011, ENSG00000231017, ENSG00000231027, ENSG00000231031, ENSG00000231034, ENSG00000231060, ENSG00000231072, ENSG00000231082, ENSG00000231086, ENSG00000231095, ENSG00000231102, ENSG00000231113, ENSG00000231130, ENSG00000231139, ENSG00000231150, ENSG00000231154, ENSG00000231160, ENSG00000231162, ENSG00000231167,
ENSG00000231169, ENSG00000231170, ENSG00000231184, ENSG00000231187, ENSG00000231188, ENSG00000231196, ENSG00000231222, ENSG00000231228, ENSG00000231236, ENSG00000231240, ENSG00000231243, ENSG00000231245, ENSG00000231251, ENSG00000231261, ENSG00000231264, ENSG00000231265, ENSG00000231276, ENSG00000231280, ENSG00000231292, ENSG00000231293, ENSG00000231294, ENSG00000231299, ENSG00000231302, ENSG00000231304, ENSG00000231310,
ENSG00000231313, ENSG00000231328, ENSG00000231340, ENSG00000231345, ENSG00000231362, ENSG00000231366, ENSG00000231369, ENSG00000231371, ENSG00000231381, ENSG00000231386, ENSG00000231392, ENSG00000231395, ENSG00000231398, ENSG00000231404, ENSG00000231424, ENSG00000231441, ENSG00000231454, ENSG00000231466, ENSG00000231467, ENSG00000231468, ENSG00000231470, ENSG00000231480, ENSG00000231513, ENSG00000231516, ENSG00000231523,
ENSG00000231525, ENSG00000231529, ENSG00000231534, ENSG00000231544, ENSG00000231547, ENSG00000231550, ENSG00000231565, ENSG00000231566, ENSG00000231569, ENSG00000231579, ENSG00000231584, ENSG00000231585, ENSG00000231588, ENSG00000231593, ENSG00000231612, ENSG00000231619, ENSG00000231622, ENSG00000231625, ENSG00000231646, ENSG00000231648, ENSG00000231655, ENSG00000231668, ENSG00000231675, ENSG00000231684, ENSG00000231702,
ENSG00000231703, ENSG00000231711, ENSG00000231715, ENSG00000231726, ENSG00000231728, ENSG00000231743, ENSG00000231744, ENSG00000231747, ENSG00000231750, ENSG00000231758, ENSG00000231764, ENSG00000231770, ENSG00000231793, ENSG00000231799, ENSG00000231802, ENSG00000231808, ENSG00000231822, ENSG00000231840, ENSG00000231856, ENSG00000231878, ENSG00000231881, ENSG00000231884, ENSG00000231888, ENSG00000231905, ENSG00000231909,
ENSG00000231916, ENSG00000231920, ENSG00000231942, ENSG00000231976, ENSG00000231980, ENSG00000231991, ENSG00000232022, ENSG00000232024, ENSG00000232027, ENSG00000232044, ENSG00000232046, ENSG00000232057, ENSG00000232059, ENSG00000232065, ENSG00000232073, ENSG00000232080, ENSG00000232089, ENSG00000232090, ENSG00000232096, ENSG00000232098, ENSG00000232104, ENSG00000232111, ENSG00000232117, ENSG00000232118, ENSG00000232121,
ENSG00000232161, ENSG00000232162, ENSG00000232167, ENSG00000232174, ENSG00000232185, ENSG00000232187, ENSG00000232196, ENSG00000232200, ENSG00000232202, ENSG00000232203, ENSG00000232208, ENSG00000232212, ENSG00000232218, ENSG00000232220, ENSG00000232228, ENSG00000232229, ENSG00000232230, ENSG00000232238, ENSG00000232242, ENSG00000232249, ENSG00000232259, ENSG00000232265, ENSG00000232273, ENSG00000232298, ENSG00000232352,
ENSG00000232354, ENSG00000232355, ENSG00000232368, ENSG00000232375, ENSG00000232380, ENSG00000232389, ENSG00000232412, ENSG00000232437, ENSG00000232445, ENSG00000232454, ENSG00000232455, ENSG00000232460, ENSG00000232474, ENSG00000232480, ENSG00000232486, ENSG00000232487, ENSG00000232493, ENSG00000232498, ENSG00000232503, ENSG00000232504, ENSG00000232515, ENSG00000232518, ENSG00000232528, ENSG00000232542, ENSG00000232546,
ENSG00000232549, ENSG00000232553, ENSG00000232559, ENSG00000232595, ENSG00000232599, ENSG00000232600, ENSG00000232605, ENSG00000232606, ENSG00000232608, ENSG00000232610, ENSG00000232633, ENSG00000232654, ENSG00000232663, ENSG00000232675, ENSG00000232696, ENSG00000232702, ENSG00000232722, ENSG00000232725, ENSG00000232727, ENSG00000232728, ENSG00000232734, ENSG00000232736, ENSG00000232739, ENSG00000232742, ENSG00000232743,
ENSG00000232750, ENSG00000232756, ENSG00000232765, ENSG00000232783, ENSG00000232794, ENSG00000232799, ENSG00000232807, ENSG00000232824, ENSG00000232830, ENSG00000232835, ENSG00000232848, ENSG00000232849, ENSG00000232855, ENSG00000232857, ENSG00000232873, ENSG00000232874, ENSG00000232875, ENSG00000232879, ENSG00000232882, ENSG00000232896, ENSG00000232897, ENSG00000232903, ENSG00000232908, ENSG00000232909, ENSG00000232912,
ENSG00000232917, ENSG00000232925, ENSG00000232943, ENSG00000232944, ENSG00000232947, ENSG00000232951, ENSG00000232970, ENSG00000232979, ENSG00000232983, ENSG00000232989, ENSG00000233008, ENSG00000233013, ENSG00000233018, ENSG00000233020, ENSG00000233021, ENSG00000233028, ENSG00000233033, ENSG00000233036, ENSG00000233038, ENSG00000233045, ENSG00000233047, ENSG00000233058, ENSG00000233073, ENSG00000233081, ENSG00000233098,
ENSG00000233108, ENSG00000233109, ENSG00000233111, ENSG00000233117, ENSG00000233124, ENSG00000233133, ENSG00000233170, ENSG00000233183, ENSG00000233190, ENSG00000233197, ENSG00000233200, ENSG00000233203, ENSG00000233225, ENSG00000233246, ENSG00000233247, ENSG00000233255, ENSG00000233264, ENSG00000233268, ENSG00000233270, ENSG00000233299, ENSG00000233307, ENSG00000233313, ENSG00000233328, ENSG00000233347, ENSG00000233352,
ENSG00000233357, ENSG00000233367, ENSG00000233383, ENSG00000233387, ENSG00000233396, ENSG00000233410, ENSG00000233437, ENSG00000233454, ENSG00000233455, ENSG00000233456, ENSG00000233467, ENSG00000233480, ENSG00000233482, ENSG00000233483, ENSG00000233487, ENSG00000233491, ENSG00000233492, ENSG00000233509, ENSG00000233511, ENSG00000233516, ENSG00000233524, ENSG00000233529, ENSG00000233531, ENSG00000233541, ENSG00000233542,
ENSG00000233543, ENSG00000233547, ENSG00000233548, ENSG00000233551, ENSG00000233565, ENSG00000233576, ENSG00000233581, ENSG00000233588, ENSG00000233590, ENSG00000233594, ENSG00000233613, ENSG00000233639, ENSG00000233643, ENSG00000233644, ENSG00000233656, ENSG00000233664, ENSG00000233665, ENSG00000233672, ENSG00000233673, ENSG00000233674, ENSG00000233683, ENSG00000233684, ENSG00000233691, ENSG00000233695, ENSG00000233703,
ENSG00000233711, ENSG00000233717, ENSG00000233720, ENSG00000233723, ENSG00000233730, ENSG00000233733, ENSG00000233737, ENSG00000233747, ENSG00000233766, ENSG00000233778, ENSG00000233780, ENSG00000233786, ENSG00000233792, ENSG00000233797, ENSG00000233806, ENSG00000233810, ENSG00000233821, ENSG00000233825, ENSG00000233830, ENSG00000233836, ENSG00000233838, ENSG00000233846, ENSG00000233847, ENSG00000233848, ENSG00000233850,
ENSG00000233851, ENSG00000233854, ENSG00000233858, ENSG00000233860, ENSG00000233868, ENSG00000233871, ENSG00000233872, ENSG00000233876, ENSG00000233885, ENSG00000233902, ENSG00000233908, ENSG00000233915, ENSG00000233918, ENSG00000233928, ENSG00000233929, ENSG00000233933, ENSG00000233937, ENSG00000233951, ENSG00000233962, ENSG00000233974, ENSG00000233975, ENSG00000233990, ENSG00000233996, ENSG00000233998, ENSG00000234001,
ENSG00000234008, ENSG00000234016, ENSG00000234025, ENSG00000234026, ENSG00000234041, ENSG00000234043, ENSG00000234044, ENSG00000234061, ENSG00000234062, ENSG00000234076, ENSG00000234087, ENSG00000234091, ENSG00000234102, ENSG00000234107, ENSG00000234108, ENSG00000234115, ENSG00000234121, ENSG00000234136, ENSG00000234142, ENSG00000234168, ENSG00000234174, ENSG00000234177, ENSG00000234193, ENSG00000234233, ENSG00000234261,
ENSG00000234272, ENSG00000234274, ENSG00000234279, ENSG00000234283, ENSG00000234297, ENSG00000234311, ENSG00000234315, ENSG00000234323, ENSG00000234336, ENSG00000234350, ENSG00000234352, ENSG00000234354, ENSG00000234355, ENSG00000234356, ENSG00000234379, ENSG00000234383, ENSG00000234397, ENSG00000234398, ENSG00000234402, ENSG00000234406, ENSG00000234436, ENSG00000234445, ENSG00000234457, ENSG00000234476, ENSG00000234478,
ENSG00000234494, ENSG00000234502, ENSG00000234509, ENSG00000234515, ENSG00000234518, ENSG00000234534, ENSG00000234535, ENSG00000234548, ENSG00000234556, ENSG00000234558, ENSG00000234568, ENSG00000234569, ENSG00000234571, ENSG00000234575, ENSG00000234588, ENSG00000234589, ENSG00000234590, ENSG00000234595, ENSG00000234604, ENSG00000234614, ENSG00000234627, ENSG00000234629, ENSG00000234636, ENSG00000234644, ENSG00000234647,
ENSG00000234648, ENSG00000234664, ENSG00000234678, ENSG00000234680, ENSG00000234683, ENSG00000234685, ENSG00000234688, ENSG00000234689, ENSG00000234690, ENSG00000234692, ENSG00000234695, ENSG00000234699, ENSG00000234713, ENSG00000234721, ENSG00000234761, ENSG00000234770, ENSG00000234771, ENSG00000234773, ENSG00000234775, ENSG00000234782, ENSG00000234784, ENSG00000234789, ENSG00000234800, ENSG00000234811, ENSG00000234814,
ENSG00000234816, ENSG00000234819, ENSG00000234896, ENSG00000234922, ENSG00000234925, ENSG00000234927, ENSG00000234928, ENSG00000234961, ENSG00000234967, ENSG00000234983, ENSG00000234997, ENSG00000234999, ENSG00000235008, ENSG00000235009, ENSG00000235010, ENSG00000235013, ENSG00000235015, ENSG00000235020, ENSG00000235021, ENSG00000235028, ENSG00000235032, ENSG00000235036, ENSG00000235042, ENSG00000235050, ENSG00000235051,
ENSG00000235058, ENSG00000235064, ENSG00000235072, ENSG00000235079, ENSG00000235083, ENSG00000235084, ENSG00000235088, ENSG00000235090, ENSG00000235095, ENSG00000235101, ENSG00000235102, ENSG00000235105, ENSG00000235108, ENSG00000235113, ENSG00000235121, ENSG00000235128, ENSG00000235151, ENSG00000235159, ENSG00000235166, ENSG00000235181, ENSG00000235182, ENSG00000235189, ENSG00000235200, ENSG00000235211, ENSG00000235214,
ENSG00000235237, ENSG00000235238, ENSG00000235240, ENSG00000235253, ENSG00000235262, ENSG00000235278, ENSG00000235280, ENSG00000235282, ENSG00000235285, ENSG00000235290, ENSG00000235297, ENSG00000235303, ENSG00000235316, ENSG00000235323, ENSG00000235333, ENSG00000235338, ENSG00000235349, ENSG00000235351, ENSG00000235354, ENSG00000235361, ENSG00000235363, ENSG00000235370, ENSG00000235371, ENSG00000235408, ENSG00000235410,
ENSG00000235411, ENSG00000235415, ENSG00000235420, ENSG00000235424, ENSG00000235438, ENSG00000235449, ENSG00000235454, ENSG00000235489, ENSG00000235491, ENSG00000235493, ENSG00000235497, ENSG00000235500, ENSG00000235501, ENSG00000235510, ENSG00000235513, ENSG00000235522, ENSG00000235525, ENSG00000235534, ENSG00000235546, ENSG00000235550, ENSG00000235559, ENSG00000235579, ENSG00000235581, ENSG00000235586, ENSG00000235594,
ENSG00000235616, ENSG00000235636, ENSG00000235645, ENSG00000235647, ENSG00000235655, ENSG00000235663, ENSG00000235665, ENSG00000235672, ENSG00000235674, ENSG00000235677, ENSG00000235681, ENSG00000235683, ENSG00000235685, ENSG00000235695, ENSG00000235705, ENSG00000235720, ENSG00000235733, ENSG00000235734, ENSG00000235738, ENSG00000235746, ENSG00000235748, ENSG00000235763, ENSG00000235775, ENSG00000235785, ENSG00000235786,
ENSG00000235790, ENSG00000235797, ENSG00000235810, ENSG00000235811, ENSG00000235816, ENSG00000235818, ENSG00000235857, ENSG00000235861, ENSG00000235871, ENSG00000235888, ENSG00000235901, ENSG00000235910, ENSG00000235911, ENSG00000235912, ENSG00000235924, ENSG00000235944, ENSG00000235945, ENSG00000235955, ENSG00000235957, ENSG00000235964, ENSG00000235967, ENSG00000235968, ENSG00000235988, ENSG00000235993, ENSG00000235994,
ENSG00000235997, ENSG00000236005, ENSG00000236008, ENSG00000236015, ENSG00000236017, ENSG00000236018, ENSG00000236021, ENSG00000236035, ENSG00000236044, ENSG00000236053, ENSG00000236054, ENSG00000236065, ENSG00000236068, ENSG00000236080, ENSG00000236094, ENSG00000236099, ENSG00000236107, ENSG00000236115, ENSG00000236121, ENSG00000236136, ENSG00000236153, ENSG00000236156, ENSG00000236165, ENSG00000236168, ENSG00000236176,
ENSG00000236182, ENSG00000236200, ENSG00000236208, ENSG00000236229, ENSG00000236244, ENSG00000236246, ENSG00000236248, ENSG00000236255, ENSG00000236261, ENSG00000236262, ENSG00000236269, ENSG00000236278, ENSG00000236307, ENSG00000236318, ENSG00000236333, ENSG00000236341, ENSG00000236343, ENSG00000236347, ENSG00000236349, ENSG00000236352, ENSG00000236355, ENSG00000236380, ENSG00000236382, ENSG00000236388, ENSG00000236394,
ENSG00000236405, ENSG00000236408, ENSG00000236411, ENSG00000236417, ENSG00000236420, ENSG00000236440, ENSG00000236442, ENSG00000236445, ENSG00000236473, ENSG00000236474, ENSG00000236476, ENSG00000236478, ENSG00000236480, ENSG00000236491, ENSG00000236493, ENSG00000236500, ENSG00000236514, ENSG00000236519, ENSG00000236527, ENSG00000236540, ENSG00000236542, ENSG00000236555, ENSG00000236567, ENSG00000236580, ENSG00000236583,
ENSG00000236591, ENSG00000236616, ENSG00000236617, ENSG00000236636, ENSG00000236638, ENSG00000236643, ENSG00000236658, ENSG00000236677, ENSG00000236681, ENSG00000236695, ENSG00000236698, ENSG00000236703, ENSG00000236710, ENSG00000236713, ENSG00000236741, ENSG00000236751, ENSG00000236763, ENSG00000236773, ENSG00000236807, ENSG00000236818, ENSG00000236834, ENSG00000236848, ENSG00000236857, ENSG00000236858, ENSG00000236869,
ENSG00000236894, ENSG00000236908, ENSG00000236928, ENSG00000236930, ENSG00000236936, ENSG00000236939, ENSG00000236942, ENSG00000236957, ENSG00000236963, ENSG00000237004, ENSG00000237008, ENSG00000237021, ENSG00000237026, ENSG00000237039, ENSG00000237042, ENSG00000237053, ENSG00000237054, ENSG00000237057, ENSG00000237073, ENSG00000237074, ENSG00000237099, ENSG00000237107, ENSG00000237118, ENSG00000237121, ENSG00000237126,
ENSG00000237130, ENSG00000237137, ENSG00000237138, ENSG00000237141, ENSG00000237154, ENSG00000237166, ENSG00000237169, ENSG00000237170, ENSG00000237180, ENSG00000237193, ENSG00000237194, ENSG00000237212, ENSG00000237217, ENSG00000237234, ENSG00000237236, ENSG00000237249, ENSG00000237259, ENSG00000237263, ENSG00000237264, ENSG00000237268, ENSG00000237276, ENSG00000237279, ENSG00000237298, ENSG00000237301, ENSG00000237308,
ENSG00000237317, ENSG00000237323, ENSG00000237336, ENSG00000237351, ENSG00000237352, ENSG00000237360, ENSG00000237361, ENSG00000237363, ENSG00000237379, ENSG00000237380, ENSG00000237382, ENSG00000237389, ENSG00000237398, ENSG00000237417, ENSG00000237423, ENSG00000237436, ENSG00000237438, ENSG00000237451, ENSG00000237453, ENSG00000237458, ENSG00000237460, ENSG00000237493, ENSG00000237499, ENSG00000237517, ENSG00000237525,
ENSG00000237528, ENSG00000237539, ENSG00000237540, ENSG00000237550, ENSG00000237555, ENSG00000237557, ENSG00000237580, ENSG00000237586, ENSG00000237590, ENSG00000237601, ENSG00000237606, ENSG00000237612, ENSG00000237620, ENSG00000237623, ENSG00000237637, ENSG00000237639, ENSG00000237643, ENSG00000237653, ENSG00000237661, ENSG00000237662, ENSG00000237663, ENSG00000237668, ENSG00000237669, ENSG00000237672, ENSG00000237682,
ENSG00000237704, ENSG00000237705, ENSG00000237716, ENSG00000237728, ENSG00000237740, ENSG00000237749, ENSG00000237753, ENSG00000237758, ENSG00000237775, ENSG00000237782, ENSG00000237786, ENSG00000237797, ENSG00000237799, ENSG00000237806, ENSG00000237810, ENSG00000237831, ENSG00000237836, ENSG00000237854, ENSG00000237861, ENSG00000237863, ENSG00000237864, ENSG00000237875, ENSG00000237876, ENSG00000237879, ENSG00000237888,
ENSG00000237892, ENSG00000237897, ENSG00000237920, ENSG00000237922, ENSG00000237931, ENSG00000237934, ENSG00000237938, ENSG00000237945, ENSG00000237947, ENSG00000237953, ENSG00000237964, ENSG00000237978, ENSG00000237979, ENSG00000237980, ENSG00000237987, ENSG00000238008, ENSG00000238018, ENSG00000238029, ENSG00000238041, ENSG00000238045, ENSG00000238048, ENSG00000238049, ENSG00000238058, ENSG00000238061, ENSG00000238085,
ENSG00000238094, ENSG00000238108, ENSG00000238123, ENSG00000238131, ENSG00000238132, ENSG00000238138, ENSG00000238141, ENSG00000238151, ENSG00000238164, ENSG00000238166, ENSG00000238168, ENSG00000238178, ENSG00000238199, ENSG00000238220, ENSG00000238221, ENSG00000238225, ENSG00000238249, ENSG00000238254, ENSG00000238262, ENSG00000238266, ENSG00000238268, ENSG00000238275, ENSG00000238279, ENSG00000238286, ENSG00000238287,
ENSG00000238290, ENSG00000238344, ENSG00000238755, ENSG00000238837, ENSG00000239210, ENSG00000239227, ENSG00000239253, ENSG00000239265, ENSG00000239280, ENSG00000239281, ENSG00000239323, ENSG00000239332, ENSG00000239392, ENSG00000239395, ENSG00000239408, ENSG00000239413, ENSG00000239432, ENSG00000239435, ENSG00000239443, ENSG00000239445, ENSG00000239455, ENSG00000239500, ENSG00000239510, ENSG00000239523, ENSG00000239539,
ENSG00000239544, ENSG00000239552, ENSG00000239556, ENSG00000239559, ENSG00000239569, ENSG00000239600, ENSG00000239607, ENSG00000239614, ENSG00000239670, ENSG00000239706, ENSG00000239736, ENSG00000239783, ENSG00000239793, ENSG00000239804, ENSG00000239809, ENSG00000239828, ENSG00000239881, ENSG00000239899, ENSG00000239911, ENSG00000239917, ENSG00000239926, ENSG00000239941, ENSG00000239944, ENSG00000239969, ENSG00000239985,
ENSG00000240002, ENSG00000240006, ENSG00000240033, ENSG00000240036, ENSG00000240048, ENSG00000240050, ENSG00000240063, ENSG00000240107, ENSG00000240108, ENSG00000240132, ENSG00000240163, ENSG00000240180, ENSG00000240216, ENSG00000240246, ENSG00000240338, ENSG00000240359, ENSG00000240419, ENSG00000240427, ENSG00000240429, ENSG00000240477, ENSG00000240489, ENSG00000240490, ENSG00000240524, ENSG00000240535, ENSG00000240562,
ENSG00000240579, ENSG00000240634, ENSG00000240652, ENSG00000240667, ENSG00000240677, ENSG00000240695, ENSG00000240704, ENSG00000240751, ENSG00000240759, ENSG00000240761, ENSG00000240774, ENSG00000240790, ENSG00000240793, ENSG00000240800, ENSG00000240813, ENSG00000240869, ENSG00000240875, ENSG00000240919, ENSG00000240960, ENSG00000241067, ENSG00000241095, ENSG00000241098, ENSG00000241112, ENSG00000241143, ENSG00000241146,
ENSG00000241228, ENSG00000241255, ENSG00000241257, ENSG00000241286, ENSG00000241295, ENSG00000241318, ENSG00000241350, ENSG00000241353, ENSG00000241362, ENSG00000241385, ENSG00000241411, ENSG00000241416, ENSG00000241438, ENSG00000241439, ENSG00000241456, ENSG00000241462, ENSG00000241473, ENSG00000241529, ENSG00000241532, ENSG00000241539, ENSG00000241556, ENSG00000241572, ENSG00000241592, ENSG00000241622, ENSG00000241627,
ENSG00000241636, ENSG00000241661, ENSG00000241673, ENSG00000241690, ENSG00000241695, ENSG00000241721, ENSG00000241723, ENSG00000241738, ENSG00000241754, ENSG00000241767, ENSG00000241810, ENSG00000241825, ENSG00000241879, ENSG00000241889, ENSG00000241907, ENSG00000241913, ENSG00000241932, ENSG00000241946, ENSG00000241990, ENSG00000242001, ENSG00000242062, ENSG00000242068, ENSG00000242073, ENSG00000242097, ENSG00000242136,
ENSG00000242140, ENSG00000242142, ENSG00000242147, ENSG00000242150, ENSG00000242151, ENSG00000242154, ENSG00000242162, ENSG00000242198, ENSG00000242242, ENSG00000242244, ENSG00000242267, ENSG00000242272, ENSG00000242293, ENSG00000242307, ENSG00000242326, ENSG00000242337, ENSG00000242353, ENSG00000242358, ENSG00000242366, ENSG00000242390, ENSG00000242411, ENSG00000242440, ENSG00000242444, ENSG00000242488, ENSG00000242507,
ENSG00000242531, ENSG00000242537, ENSG00000242552, ENSG00000242602, ENSG00000242613, ENSG00000242634, ENSG00000242660, ENSG00000242675, ENSG00000242686, ENSG00000242687, ENSG00000242703, ENSG00000242737, ENSG00000242756, ENSG00000242759, ENSG00000242770, ENSG00000242771, ENSG00000242797, ENSG00000242828, ENSG00000242849, ENSG00000242850, ENSG00000242908, ENSG00000242911, ENSG00000242915, ENSG00000242953, ENSG00000242960
